# 3'-5'-DNA exonuclease activity

Organism: Macaca mulatta
Source: Gene Ontology annotations
Aspect: molecular function
Evidence codes: IBA biological aspect of ancestor; IEA electronic annotation

Catalysis of the sequential cleavage of mononucleotides from a free 3' terminus of a DNA molecule.

Genes annotated directly (3):
- TREX1 (three prime repair exonuclease 1): enables, IBA; IEA
- LOC719262: enables, IBA
- TATDN1 (TatD DNase domain containing 1): enables, IBA; IEA

Genes annotated directly: enables, IEA (8):
APEX1, EXD2, MRE11, NME5, NME7, NME8, RAD9A, REXO2

Further genes annotated to more specific terms (7):
MEIOB, POLE, POLG, A0A5F7ZTT7, TATDN3, ISG20, APEX2

Identifier: GO:0008296
Synonyms: 3'-5' exodeoxyribonuclease activity; 3'-5'-exodeoxyribonuclease activity
Parent terms: is a 3'-5' exonuclease activity; is a DNA exonuclease activity, producing 5'-phosphomonoesters
Child terms with annotated genes: single-stranded DNA 3'-5' DNA exonuclease activity (6); double-stranded DNA 3'-5' DNA exonuclease activity (5)
